Organism: Gallus gallus
Source: Gene Ontology annotations
Aspect: cellular component
Evidence codes: IBA biological aspect of ancestor

Genes annotated directly (3):
- DMXL1 (Dmx like 1): part of, IBA
- DMXL2 (Dmx like 2): part of, IBA
- ROGDI (rogdi homolog): part of, IBA

GO term: RAVE complex
A multisubunit complex that in Saccharomyces is composed of three subunits, Rav1p, Rav2p and Skp1p. Acts transiently to catalyze assembly of cytoplasmic V1, with membrane embedded V0 to form the V-ATPase holoenzyme.
Identifier: GO:0043291
Parent terms: is a protein-containing complex; part of cytoplasm
